Organism: Homo sapiens
Source: ChEA3 tissue library, circulatory
Content: genes co-expressed with the factor in samples of this tissue

Co-expressed genes (300):
CHD9, PPIP5K2, CLASP2, MED13, ZNF280D, BLTP1, FBXL4, VPS13B, CPLANE1, ALMS1, MYO9A, NBEAL1, VPS13A, PTAR1, DMXL1, BAZ2B, SMAD4, GAB1, GPR52, PTPN4, DICER1, ATF7IP, ZNF638, ARID2, VPS13C,
ATAD2B, ZNF780B, POLR1HASP, ZNF471, TAOK1, UBN2, LNPEP, LRIG2, SHPRH, TBL1XR1, TOGARAM1, TTBK2, FBXL3, ZNF615, TASOR, ZSCAN30, XRN1, CCDC90B, NCOA2, PPM1A, PJA2, ZNF264, ZNF148, ANGEL2, SLF2,
PUS7L, RALGAPA1, TAS2R12P, USP33, ZFYVE16, WDFY3, CCDC171, TBCK, GPATCH2L, SNX13, RABGAP1L, MTCYBP32, RANBP17, ZNF808, SETX, ATE1, FER, SPG11, ZBTB37, INTU, UBR2, ZNF441, NPHP3, ZNF546, PPP2R2B,
DST, KANSL1L, CREB1, ZNF91, KMT2C, ZBTB44, ANKRD36C, SOX5, ZNF678, ANKRD36, USF3, UBR3, MON2, ZNF37A, GS1-165B14.2, RIF1, WDR7, CEP192, FAM228B, RP4-809F4.1, ARFGEF1, PRDM5, ZMYM2, MED13L, PCCA,
INPP4B, MIPOL1, ORC4, NOPCHAP1, CRYBG3, FRYL, FRK, ARHGEF9, RP11-311B14.1, CLN5, EFHC1, ZYG11B, BEST3, CEP350, TAC4, USP34, ZNF780A, PEX1, SBF2, CCDC122, CCDC144A, PURA, CCDC144BP, ARHGEF12, ELF2,
SFT2D2, NXNL2, CAPS2, BMS1P2, OTUD4P1, EPC2, POTEC, TBC1D32, BRAF, DYRK1A, ERVW-1, RPAP2, ZNF559, RP11-289A15.1, ZNF518A, ZNF480, ZNF704, ZNF670-ZNF695, KIAA1328, UTS2B, BIRC6, TRDMT1, PPP1R12A, CLASP1, PHIP,
LCOR, SUGT1, CLOCK, TAS2R13, MBD5, ATG2B, ODF2L, MTND5P26, STK33, UBR1, DPY19L2P2, ATP9B, THUMPD1, RDH16, PCM1, PIK3CA, KIAA0825, ZNF160, SMAD2, NEDD4, ERCC6L2, SYCP1, PGM5, HELZ, HTN1,
ZNF445, VPS8, ZNF417, JAK2, ZDHHC17, ZNF776, RBM12B, RP11-701H24.9, BLOC1S6, CCDC160, NHLRC2, FGF13, EFCAB6, DELEC1, CYP46A1, USP37, CFAP69, ZNF44, NSD3, OGA, AC024560.3, CACUL1, MAGI2, HAPSTR1, MLH3,
GRIA1, CTDSPL2, FAM47E, PGBD2, PDZD9, PEAK1, KPNA5, TRAPPC3L, CCDC169, ZNF736, RAPGEF6, DYRK2, ZNF141, DENND4C, DOP1A, TAS2R18P, FBXO15, ZNF84, TMEM45A, EFCAB13, USP45, MKLN1, SP3, TPH2, ARHGEF6,
RP11-33B1.1, ZNF37BP, MLLT10, EYS, FTO, WDPCP, KMT2A, REPS2, ZNF519, CDKL5, VNN3P, PRR14L, RP5-1021I20.4, NIP7P3, FBXO25, CENPC, FAM135A, RUFY3, LRCH3, TDRD3, DPY19L2P1, INO80D, THADA, ZFP14, ZNF75BP,
PLEKHA5, PSMD10P1, ATP10B, TNKS, ABCC9, SPOPL, CTD-2540L5.9, BCLAF3, TBC1D12, TBC1D8B, AP002962.1, TAF1, AP3B2, SPEF2, POU2F1, ASTN2, NBEA, KDM5A, DDHD1, NAB1, KATNAL1, NDUFB4P6, NR2C2, DENND4A, POU5F2,
ZNF559-ZNF177, FAM241A, KIDINS220, MORC3, MTND4P32, CORIN, EFCAB3, NUDT16L2P, AGO4, RP11-504P24.3, AC069063.2, ANKRD36BP2, SSBP2, RORA, RP4-728D4.3, ZNF605, CFAP54, ADAMTSL3, ALG11, PDS5B, ZNF283, SMARCA2, FCRL5, REV1, ZNF235

Transcription factor: KLF12 (KLF transcription factor 12)
